Organism: Homo sapiens
Source: RegNetwork

Targets (7):
- H3-3A (H3.3 histone A)
- H3-4 (H3.4 histone, cluster member)
- HDAC1 (histone deacetylase 1)
- NCOR1 (nuclear receptor corepressor 1)
- SAFB (scaffold attachment factor B)
- SRSF3 (serine and arginine rich splicing factor 3)
- SSRP1 (structure specific recognition protein 1)

Regulator: CHD1 (chromodomain helicase DNA binding protein 1)
